# TBX10 (T-box transcription factor 10)

Organism: Homo sapiens
Source: ChEA3 tissue library, adipose
Content: genes co-expressed with the factor in samples of this tissue

Co-expressed genes (300):
ZNF859P, RP11-294C11.10, SMR3B, RP11-208P4.1, HTR1E, XAGE5, SPATA31A7, GOLGA6L7, MTCYBP31, TERB1, RP11-624J6.2, MTND4P2, MROH3P, HNRNPA3P13, MTCYBP13, PABPC1P8, OR2AJ1, OR2T34, ADGRG4, TTLL2, RP11-566K19.12, AL354828.1, AK6P2, CDHR4, SFTPB,
MTCYBP20, FUT3, CHRNB4, GOLGA8F, OR6B2, DDX3P3, ADAM3A, SPATA31D4, AC139712.2, TFAP2D, ZNF716, SCGB3A2, KRTAP10-5, HERC2P8, ABHD12B, HERC2P5, ITIH6, MGC2752, RP11-331G2.6, SLC9A4, HTR1D, PRR23B, DAND5, PRR19, NADSYN1,
PARP15, AP006285.1, AP006285.2, ZNF556, HHLA1, OR5B17, CCDC150, SH2D3A, RP11-240B13.2, MTND2P12, PRR27, MTCO3P18, MAST1, RHBG, OR1I1, CALN1, HMGB1P39, RP11-1217F2.9, C4orf36, SLC5A5, CALB1, AL356289.1, RP11-231P20.2, GPX5, RP5-1000K24.2,
MTND5P1, CTB-134H23.3, GNRHR2, C13orf42, RP11-347J14.4, KCNK10, RP11-505K1.1, MAP3K15, HAP1, MTND5P35, ADAM29, XKR9, MTCYBP19, MTCYBP28, CHST9, CRX, DSCAM, HYDIN, PRAMEF25, MTCYBP12, FSHR, OPHN1, GSG1, SLC26A8, CA5A,
TPM3P2, TMEM212, DMP1, OR1M1, OR5B21, GABRP, TCF23, MTCYBP16, BCL2L15, POU3F4, LPAL2, E2F3P2, KIR3DL3, MUC7, AGBL4, REXO1L1P, LRRK1, OR2AF1P, SSX4, SSX4B, RP11-159H10.1, ARMC10, HHLA2, ACBD7, MTND5P9,
NR1I3, OR5AU1, HRG, RP11-153I24.5, MAS1, MTND1P14, CDC27P3, HNRNPA3P12, NCMAP, LDHBP1, USP17L20, CFAP74, IGHVII-30-43, CYP2B6, HAMP, RP11-432M8.5, TMEM182, CCDC27, ARSH, POU2AF1, CYSLTR1, RP11-153M7.3, OR56B4, L2HGDH, GABRQ,
VSIG1, ZNF620, SLC19A4P, FRG2DP, NOS2P3, PBOV1, OPRPN, MOBP, MTND6P15, IL40, KLF2P2, RP11-744K17.8, OR10D3, OLA1P3, RP3-452M16.1, MYT1L, MTND6P9, CFAP97D1, RP11-339B9.1, DGKB, MAB21L3, AC009299.4, UTS2B, CFAP92, EEF1GP6,
MTCO3P4, MTCYBP23, FAR2P1, SLC44A3-AS1, STMND1, SLC35E3, CFAP54, MTND4P1, MTND5P19, MTND5P32, RP5-859M6.1, KCNA7, PTGES3L, SULT2A1, OR7E94P, PACRGL, DUOX2, MUC17, ORC4, SLC28A2, SPMIP8, MSANTD1, GABRB2, ZKSCAN3, GARIN2,
GGT2P, AP1S3, HDGFL1, PRR30, DCAF8L1, KLHL33, KRT9, ATP9B, UGT3A1, DMBX1, CEACAM22P, TMCO5A, RIMS2, TUBAP1, OPN1MW3, ABC7-481722F1.1, IZUMO2, ANKRD62, ODAPH, OR2T1, OR11I1P, SULT1B1, TLX1, OR1D4, OR7D2,
ZNF774, KBTBD12, AL023806.1, NOS1, AK6P1, MS4A18, C12orf76, RPL39L, AL049794.1, MROH7, SPMIP5, IYD, FRMPD2, FTO, HELB, MCF2L2, PCDH11X, ATP1B4, SPC25, OR8S1, SMIM35, CTC-539A10.7, POU5F1, WNT9B, AL354828.2,
GPR12, SV2C, BCL2L14, MTND5P27, AGBL1, LRTOMT, RP11-169L17.3, GPR82, HNRNPDP1, OTOL1, SPATA31D2P, WASF1P1, PLEKHS1, OR52J1P, VAX1, OR2M3, RP11-93I21.2, OR1AB1P, AC111200.2, ZNF793, RP11-313I2.7, OR1D2, SLC13A5, ZNF554, CYP2B7P,
BOLL, RP11-417J1.3, UNC80, S100A7A, CACNG3, EIF2AP4, KRT8P22, OR8U1, OR10H4, DCDC1, KCTD9P3, MTND5P12, SPANXN1, OR6P1, RASEF, CYP4F8, LRRC57, GOLGA6L1, FLACC1, MTND5P13, KRTAP9-6, ZNF365, ZNF733P, MUC13, MTCO1P1
